# dynactin complex

Organism: Candida albicans SC5314
Source: Gene Ontology annotations
Aspect: cellular component
Evidence codes: IBA biological aspect of ancestor; IEA electronic annotation

A 20S multiprotein assembly of total mass about 1.2 MDa that activates dynein-based activity in vivo. A large structural component of the complex is an actin-like 40 nm filament composed of actin-related protein, to which other components attach.

Genes annotated directly (4):
- CAALFM_C209630CA (uncharacterized protein): part of, IBA
- CAALFM_C504890CA (uncharacterized protein): part of, IBA
- ARP1 (actin-related protein 1): part of, IBA
- CAALFM_CR10190CA (uncharacterized protein): part of, IEA; IBA

Identifier: GO:0005869
Parent terms: is a microtubule associated complex; part of actin cytoskeleton
